mitochondrial calcium ion homeostasis
Danio rerio, ZFIN single-gene phenotypes, by affected structure or process

Any process involved in the maintenance of an internal steady state of calcium ions within the cytoplasm of a cell or between mitochondria and their surroundings.

Identifier: GO:0051560
Synonyms: calcium ion homeostasis in mitochondria; calcium ion homeostasis in mitochondrion; mitochondrial calcium ion concentration regulation; regulation of calcium ion concentration in mitochondria; regulation of calcium ion concentration in mitochondrion; regulation of mitochondrial calcium ion concentration
Parent terms: is a intracellular calcium ion homeostasis
Aspect: biological process

Genes whose perturbation gives this phenotype (1):
- mcu (mitochondrial calcium uniporter): (disrupted) WT + MO1-mcu ZDB-PUB-130903-36
